# Bronchopulmonary Dysplasia

Organism: Homo sapiens
Source: DisGeNET, all sources
Class: Disease or Syndrome

Score 0.3 or more (3):
IL1B, TXN, POSTN

Score 0.1 to 0.3 (23):
HIF1A, CAT, BAX, BID, CASP3, CASP8, CASP9, EDN1, EPAS1, CXCL1, TP53, SPOCK2, BDNF, DMD, IL6, NBL1, TGFB1, VEGFA, IL1RAPL1, CTNNA3, AGBL1, AGBL1-AS1, MICOS10-NBL1

Score below 0.1, mostly text-mined (397):
ACE NFE2L2 TNF ACTB FGF10 SLC6A4 ANK3 SFTPB AHR COMT CCN2 ERBB4 FN1 HMOX1 IL1A IL10 PPARG OPN1LW SFTPD SFTPA1 CACNA1C CTNNB1 CYP1A1 ELN EPO
FGF7 GABPA GAD1 GSTM1 GSTT1 IL1RN MMP9 NOS3 P2RX7 REN CXCL12 SFTPC SOD3 TIMP1 SCGB1A1 DISC1 GRK3 AKT1 CHRNA7 CRHR1 CRP CTSG DDIT3 NQO1 DNMT1
DPYSL2 ELANE FGFR2 FKBP5 GABRB2 NR3C1 HDAC2 NRG1 TNC IFNG IGF1 IL17A IL18 KDR LLGL1 LOX MBL2 MMP2 MT-CO2 MTHFR P2RX1 P2RX3 P2RX4 P2RX5 P2RY1
P2RY2 PC PDGFRA PDGFRB POMC PTGS2 PRPH2 CCL2 CCL24 SELL SLC6A3 SOD2 TGFA TGM2 TIMP2 TLR4 TLR5 TNFAIP6 TPH1 TST TXNRD1 P2RX6 MSC P2RX2 SIRT1
BRD1 HPGDS SGSM3 CPAP CRISPLD2 ZNF804A NLRP3 TPH2 DGKH NPSR1 MIR206 MIR34A MIR17HG SFTPA2 P2RX5-TAX1BP3 SERPINA3 ABCA3 ACTG1 ACTG2 ACVRL1 ADA ADCY2 ADCYAP1 ADRA1A ADRA2B
AGT AGTR1 ALB ANGPT1 ANXA1 APOE ARG1 ATF4 BCL2 BMP7 BMPR2 BPI BRS3 CACNA1E CALB2 CAMK2A CD34 CD40 CD44 CDKN1A CDKN2A CFL1 CHRM2 CHRNA2 CLU
CMKLR1 CRH CRYZ CSF3 CYP1B1 CYP2B6 DAG1 DDT DRD4 DUSP1 DUSP5 LPAR1 EDNRA EGFR SERPINB1 ENG EPHA1 ETS1 EZH2 F2RL1 F3 FGFR4 FOXF1 FOXF2 FOXM1
FLNA FPR1 G6PD GAD2 GATA6 GC GCG GCH1 GDF2 GFAP GLP1R GNAS GPC1 UTS2R MCHR1 GPR42 GRN GRIK2 GRP GSK3B GSTA6P GSTP1 GSTZ1 HDAC1 HLA-A
HMGB1 HSP90AA1 HTR1A HTR1B HTR2A HTR2C ID2 CCN1 IL4 IL6R IL6ST IMPA2 IRAK1 KCNQ2 KCNQ3 KIT LCT LDHA LEP LGALS1 FADS1 LOXL1 LOXL2 MIF KMT2A
MMP16 MPO NFKB1 NFKBIA NGF GNE NOTCH3 CCN3 NR4A2 OTSC1 SERPINE1 PCNA PECAM1 PFN1 PLA2G2A PLCG1 PLG PLOD2 MAPK1 MAPK3 PRSS2 RELN PRTN3 PTBP1 PVALB
RARA S100A9 SCN4B SCN8A CCL13 CCL18 SELP SIPA1 SLC1A2 SLC6A2 SLC18A1 SLC18A2 SMARCA4 SUMO2 SOD1 SOX4 SST SSTR4 STAT3 VAMP7 TAC1 TH THBS1 THY1 TIMP3
TLR2 TSPAN8 TRAF1 SUMO1 VASP VDR XBP1 CXCR4 SLC14A2 MAD1L1 PLA2G10 IL18R1 CCN5 PER2 SYNJ1 ARHGEF7 PLOD3 LPAR2 VAPA AIMP1 FHL5 CLOCK IPO13 ZBED4 IL18BP
LRPPRC CDK2AP2 TLR6 CACNG2 GPNMB CAP2 PDLIM5 CXCR6 PDE10A SUB1 RAB40B RIPK3 RPP14 ACOT7 SHANK2 SYNE1 DDAH2 DDAH1 EML2 TENM4 INTU LAMTOR2 ZDHHC8 F11R SHANK1
ASCC1 ADIPOR1 RMDN1 LEF1 CLDN18 MZB1 NRN1 SF3B6 TREM1 DLL4 UGT1A1 DYM RMDN3 CHDH SYBU ACKR3 ZNF410 PTBP2 NIF3L1 NPAS3 ETNPPL PINK1 MPPE1 MCPH1 EHMT1
LMAN2L MAP1LC3B MIXL1 IL33 ESAM BOC CACNA2D4 IL17F TIRAP SCGB3A2 SLCO6A1 RMDN2 EML5 KANK4 HCA1 ACTBL2 GSTK1 MALAT1 CEP85L MIRLET7C MIR17 MIR21 MIR214 MIR219A1 MIR29B1
MIR29B2 MIR30A MDD1 POTEKP MIR335 PLF BDNF-AS MIR431 MIR489 POTEM WASH6P MIR421 ZGLP1 MIR876 SOD2-OT1 TAF9BP2 WASHC1 LINC01672 RN7SL263P MTCO2P12 H3P8 H3P40

UMLS: C0006287
